Phascolarctos cinereus: curated Gene Ontology annotations
Source: UniProt-GOA
Evidence codes: ISS sequence or structural similarity

NADH dehydrogenase (ubiquinone) activity (molecular function, GO:0008137)
- MT-ND4L (NADH-ubiquinone oxidoreductase chain 4L): enables, ISS

acyl-CoA oxidase activity (molecular function, GO:0003997)
- ACOX1 (Peroxisomal acyl-coenzyme A oxidase 1): enables, ISS

lipid binding (molecular function, GO:0008289)
- PPARA (Peroxisome proliferator-activated receptor alpha): enables, ISS

nuclear receptor activity (molecular function, GO:0004879)
- PPARA: enables, ISS

protein homodimerization activity (molecular function, GO:0042803)
- ACOX1: enables, ISS

cytoskeleton (cellular component, GO:0005856)
- Q4TUA6 (Beta-actin): located in, ISS

dense body (cellular component, GO:0097433)
- Q4TUA6: located in, ISS

focal adhesion (cellular component, GO:0005925)
- Q4TUA6: located in, ISS

mitochondrial inner membrane (cellular component, GO:0005743)
- MT-ND4L: located in, ISS
- MT-CYB (Cytochrome b): located in, ISS

peroxisome (cellular component, GO:0005777)
- ACOX1: located in, ISS

plasma membrane (cellular component, GO:0005886)
- Q4TUA6: located in, ISS

respiratory chain complex I (cellular component, GO:0045271)
- MT-ND4L: part of, ISS

circadian regulation of gene expression (biological process, GO:0032922)
- PPARA: involved in, ISS

fatty acid catabolic process (biological process, GO:0009062)
- ACOX1: involved in, ISS

fatty acid oxidation (biological process, GO:0019395)
- ACOX1: involved in, ISS

generation of precursor metabolites and energy (biological process, GO:0006091)
- ACOX1: involved in, ISS

hydrogen peroxide biosynthetic process (biological process, GO:0050665)
- ACOX1: involved in, ISS

lipid metabolic process (biological process, GO:0006629)
- ACOX1: involved in, ISS

necroptotic signaling pathway (biological process, GO:0097527)
- TNF alpha (Tumor necrosis factor): involved in, ISS

negative regulation of appetite (biological process, GO:0032099)
- PPARA: involved in, ISS

peroxisome proliferator activated receptor signaling pathway (biological process, GO:0035357)
- PPARA: involved in, ISS

positive regulation of DNA-templated transcription (biological process, GO:0045893)
- PPARA: involved in, ISS

prostaglandin metabolic process (biological process, GO:0006693)
- ACOX1: involved in, ISS

regulation of circadian rhythm (biological process, GO:0042752)
- PPARA: involved in, ISS

very long-chain fatty acid beta-oxidation (biological process, GO:0140493)
- ACOX1: involved in, ISS
